Rupatadine H1-Antihistamine Action
Homo sapiens, SMPDB, Enrichment Map gene sets

Identifier: SMP0060235

Genes (8):
- GNAQ (G protein subunit alpha q)
- PLCB1 (phospholipase C beta 1)
- PRKCB (protein kinase C beta)
- GNG2 (G protein subunit gamma 2)
- GNB1 (G protein subunit beta 1)
- ITPR1 (inositol 1,4,5-trisphosphate receptor type 1)
- NFKB1 (nuclear factor kappa B subunit 1)
- HRH1 (histamine receptor H1)
